Curated Gene Ontology annotations of one organism
Evidence codes: HDA high-throughput direct assay; ISS sequence or structural similarity

extracellular region (cellular component, GO:0005576)
- P86590 (Tachykinin-related peptide 4): located in, HDA PMID:19084564
- P86591 (Tachykinin-related peptide 5): located in, HDA PMID:19084564
- P86589 (Tachykinin-related peptide 3): located in, HDA PMID:19084564
- P86554 (Allatotropin-related peptide): located in, ISS
- P86592 (Tachykinin-related peptide 6): located in, HDA PMID:19084564
- P86588 (Tachykinin-related peptide 2): located in, HDA PMID:19084564
- P86587 (Tachykinin-related peptide 1): located in, HDA PMID:19084564

Organism: Pentatoma rufipes
